Organism: Gallus gallus
Source: Gene Ontology annotations
Aspect: biological process
Evidence codes: IEA electronic annotation

Genes annotated directly (2):
- PLSCR1 (phospholipid scramblase 1): involved in, IEA
- SLC34A1 (solute carrier family 34 member 1): involved in, IEA

GO term: response to lead ion
Any process that results in a change in state or activity of a cell or an organism (in terms of movement, secretion, enzyme production, gene expression, etc.) as a result of a lead ion stimulus.
Identifier: GO:0010288
Parent terms: is a response to metal ion
